Organism: Homo sapiens
Source: DIANA-TarBase v9 (part 3 of 4)

Targets supported by HITS-CLIP, PAR-CLIP, continued:
H2BC8 H3C1 H4C4 H6PD HACD2 HACD3 HACL2 HAPLN1 HAPSTR1 HARBI1 HAS2 HASPIN HAT1 HAUS2 HAUS6 HBEGF HBP1 HCCS HCN3 HDAC3 HDAC4 HDAC5 HDAC6 HDAC9 HDLBP
HEATR1 HEATR5A HEATR5B HEATR6 HECA HECTD3 HECTD4 HECW1 HEG1 HELLS HELZ HELZ2 HERC1 HERC2 HERPUD1 HERPUD2 HEXA HEXB HEY1 HFE HGH1 HGSNAT HIBADH HINFP HIP1
HIP1R HIPK1 HIPK3 HIRA HIVEP1 HIVEP2 HJURP HLA-DPA1 HLA-E HMBOX1 HMCES HMG20A HMGA1 HMGB1 HMGCS1 HMGN4 HMGXB4 HMMR HNRNPA0 HNRNPA2B1 HNRNPA3 HNRNPC HNRNPD HNRNPH2 HNRNPH3
HNRNPK HNRNPL HNRNPLL HNRNPUL1 HNRNPUL2 HOOK1 HOOK3 HOXB4 HOXB6 HOXC8 HP1BP3 HPS3 HR HROB HS2ST1 HS3ST3B1 HSD17B10 HSD17B12 HSF2 HSF4 HSP90AA1 HSP90AB1 HSP90B1 HSPA14 HSPA2
HSPA4 HSPA4L HSPB6 HSPBP1 HSPG2 HTATIP2 HTR3B HTR7 HTT HUS1 HUWE1 HYAL2 HYCC2 HYLS1 HYOU1 IARS1 IBTK ICAM1 ICAM5 ICE2 ICMT ID4 IDH1 IER2 IER3IP1
IER5 IFI44L IFI6 IFIH1 IFRD1 IFT140 IFT57 IFT80 IGDCC3 IGDCC4 IGF2BP3 IGFBP2 IGSF21 IGSF3 IGSF8 IGSF9 IGSF9B IKBKB IKZF2 IKZF3 IKZF5 IL17RA IL1A IL1RAP IL21R
IL6R IL6ST ILF2 ILF3 ILK IMP4 IMPDH1 INF2 ING3 INIP INO80 INO80D INPP4A INPP5A INPP5E INSIG1 INTS1 INTS3 INTS4 INTS5 INTS6L INTS8 INTS9 INTU IP6K1
IP6K2 IPCEF1 IPO13 IPO5 IQCB1 IQCJ-SCHIP1 IQGAP3 IQSEC1 IQSEC2 IRAK1 IRAK4 IRF2 IRF2BP1 IRF2BP2 IRF2BPL IRF3 IRF5 IRF9 IRGQ ISG15 ISL1 ISOC2 IST1 ITCH ITFG2
ITGA1 ITGA2 ITGA5 ITGAV ITGB2 ITGB3 ITM2C ITPK1 ITPKC ITPR1 ITPR2 ITPRID2 ITPRIP ITPRIPL2 ITSN1 ITSN2 JADE1 JADE2 JAGN1 JAK1 JAK2 JARID2 JAZF1 JDP2 JKAMP
JMJD4 JMJD6 JMY JOSD1 JPT2 KANK1 KANK2 KANSL1 KANSL1L KANSL2 KANSL3 KARS1 KAT2B KAT6B KAT7 KAT8 KATNAL1 KATNIP KBTBD11 KBTBD2 KBTBD6 KBTBD7 KCNA3 KCNC1 KCNK1
KCNK6 KCNN4 KCNQ2 KCTD13 KCTD17 KCTD20 KCTD21 KCTD3 KCTD5 KDM2B KDM3A KDM3B KDM4A KDM4B KDM5A KDM6B KDM7A KDSR KGD4 KHDC4 KHNYN KIAA0232 KIAA0319L KIAA0513 KIAA0586
KIAA1191 KIAA1549 KIAA1671 KIAA1755 KIAA1958 KIAA2013 KIDINS220 KIF14 KIF15 KIF1A KIF1B KIF1C KIF20A KIF20B KIF22 KIF24 KIF2A KIF3A KIF3B KIF5A KIF5B KIFAP3 KIN KITLG KLF12
KLF2 KLF3 KLF4 KLF5 KLF6 KLF7 KLF8 KLHDC3 KLHDC7B KLHDC8B KLHL11 KLHL18 KLHL20 KLHL21 KLHL24 KLHL26 KLHL29 KLHL3 KLHL36 KLHL5 KLHL9 KLK10 KLK6 KMT5B KMT5C
KNL1 KNSTRN KNTC1 KPNA1 KPNA4 KPNA6 KPNB1 KRAS KRIT1 KRR1 KRT10 KRT18 KRT8 KRT80 KSR2 KXD1 KYAT1 L1CAM L3MBTL2 LACTB LAD1 LAMA3 LAMA5 LAMB1 LAMB2
LAMB3 LAMC2 LAMC3 LAMP1 LAMP2 LAMTOR1 LAMTOR5 LANCL1 LAPTM4A LAPTM5 LARGE1 LARP1 LARP4 LARP4B LARP7 LASP1 LATS1 LATS2 LBR LCA5L LCLAT1 LCMT2 LCOR LCP1 LDB1
LDLRAD4 LEMD3 LENG8 LEO1 LETM1 LETMD1 LGALS1 LGALS8 LGMN LGR4 LHFPL2 LIFR LIG1 LIG4 LIMA1 LIMCH1 LIMK1 LIN52 LIN7C LINS1 LIPE LIPH LIX1L LLGL1 LLGL2
LLPH LMAN1 LMBR1 LMBRD1 LMNA LMNB1 LMO4 LMO7 LMTK2 LMTK3 LMX1B LOC128125816 LONP1 LONP2 LOXL1 LOXL2 LPAR1 LPAR2 LPCAT1 LPCAT3 LPCAT4 LPIN2 LPP LRATD2 LRCH3
LRFN3 LRFN4 LRIG1 LRP1 LRP10 LRP5 LRP6 LRPAP1 LRPPRC LRRC1 LRRC17 LRRC20 LRRC23 LRRC28 LRRC3 LRRC41 LRRC42 LRRC47 LRRC57 LRRC59 LRRC8A LRRC8D LRRC8E LRRN1 LRSAM1
LRWD1 LSM14A LSM14B LSM8 LSR LTA4H LTAP1 LTBP3 LTBR LTV1 LUC7L LUC7L2 LYN LYPD3 LYRM4 LYST LZIC LZTS2 MACF1 MACIR MADD MAF1 MAFB MAFG MAGEA1
MAGED2 MAGI3 MALL MALT1 MAML1 MAML3 MAN1A1 MAN1A2 MAN1B1 MAN2A2 MAN2B2 MANBA MANEA MANEAL MAP1B MAP2K4 MAP2K7 MAP3K11 MAP3K13 MAP3K2 MAP3K3 MAP3K4 MAP3K5 MAP3K6 MAP3K7
MAP4 MAP4K4 MAP4K5 MAP7D1 MAPK1IP1L MAPK6 MAPK7 MAPK8 MAPK8IP3 MAPK9 MAPKBP1 MAPRE1 MAPRE2 MAPRE3 MARCHF3 MARCHF5 MARCHF6 MARCHF7 MARCHF8 MARF1 MARK2 MARK4 MARS2 MARVELD2 MARVELD3
MAST3 MAST4 MAU2 MAVS MAZ MBD1 MBD4 MBD5 MBD6 MBNL1 MBNL2 MBNL3 MBOAT1 MBOAT2 MBOAT7 MBTPS1 MBTPS2 MCC MCCC1 MCFD2 MCL1 MCM2 MCM3 MCM4 MCM5
MCM6 MCM7 MCMBP MCRS1 MCU MCUR1 MDC1 MDH1 MDH2 MDK MDM4 MDN1 ME1 MEAF6 MED1 MED14 MED16 MED18 MED19 MED20 MED23 MED24 MED25 MED26 MED29
MED30 MEF2A MEF2C MEF2D MEGF6 MEGF8 MELTF MEMO1 MEN1 MEPCE MEST MET METAP1 METAP2 METTL25 MEX3D MFAP1 MFF MFHAS1 MFN2 MFSD11 MFSD2A MFSD6 MFSD8 MGA
MGAT1 MGAT3 MGAT4A MGAT5 MGLL MGRN1 MGST2 MGST3 MICAL1 MICAL2 MICAL3 MICALL1 MICB MICU1 MID1IP1 MIDEAS MIEF1 MIEF2 MIEN1 MIER1 MIMS1 MINAR1 MINPP1 MIOS MIS18BP1
MITF MKKS MKLN1 MKRN1 MKX MLEC MLH1 MLH3 MLLT1 MLLT6 MLPH MLXIP MMAA MMAB MMACHC MMADHC MMGT1 MMP14 MMP15 MMS19 MOAP1 MOB1A MOB3A MOB3B MOB4
MOCS2 MOGS MON1B MON2 MORC2 MORC3 MORF4L1 MOSPD1 MOSPD2 MOV10 MPDU1 MPHOSPH8 MPHOSPH9 MPI MPP2 MPRIP MPZL1 MPZL3 MRC2 MRFAP1 MRGBP MRI1 MROH1 MRPL15 MRPL2
MRPL30 MRPL34 MRPL36 MRPL38 MRPL4 MRPL41 MRPL42 MRPL58 MRPS16 MRPS18B MRPS2 MRPS23 MRPS25 MRPS27 MRPS30 MRPS31 MRPS35 MRPS5 MRTFA MRTFB MSANTD2 MSANTD3-TMEFF1 MSANTD4 MSANTD7 MSH3
MSH6 MSI2 MSL1 MSL2 MSMO1 MSRA MSX2 MTA1 MTA2 MTAP MTBP MTCH1 MTCL2 MTERF3 MTF1 MTF2 MTG2 MTHFD1L MTHFD2 MTHFR MTMR12 MTMR3 MTMR6 MTNAP1 MTOR
MTPN MTR MTSS1 MTSS2 MTUS1 MTX3 MUC1 MUC13 MUC16 MUC5AC MVB12B MVD MVK MXI1 MXRA7 MYADM MYB MYBL2 MYCBP MYD88 MYH11 MYH14 MYH9 MYL9 MYNN
MYO10 MYO18A MYO19 MYO1B MYO1C MYO1D MYO1E MYO5B MYO9A MYO9B MYPOP MYSM1 MZT2B N4BP2 N4BP2L1 N4BP2L2 NAA10 NAA25 NAA35 NACC1 NACC2 NADK NAF1 NAGA NAGK
NAPA NAPB NARF NARS2 NAT10 NAT14 NAV1 NAV2 NAXD NAXE NBAS NBEA NBEAL2 NBN NBPF1 NBR1 NCAPD3 NCAPG2 NCAPH NCAPH2 NCBP3 NCDN NCEH1 NCK1 NCK2
NCKAP1L NCKAP5L NCKIPSD NCLN NCOA1 NCOA3 NCOA4 NCOA6 NCOR1 NCOR2 NCS1 NDFIP1 NDRG1 NDRG3 NDST1 NDST2 NDUFA3 NDUFA7 NDUFA9 NDUFS1 NDUFS8 NDUFV2 NECAP1 NECTIN2 NEDD1
NEDD4 NEDD4L NEDD8 NEK7 NEK9 NELFB NES NET1 NETO2 NEURL1 NEURL4 NF2 NFATC2 NFATC2IP NFATC3 NFE2L2 NFE2L3 NFIA NFIB NFIC NFIX NFKBIB NFS1 NFYC NGF
NGFR NHLRC2 NHLRC3 NHS NHSL1 NIBAN1 NID1 NIF3L1 NIN NINJ1 NIPA1 NIPAL3 NIPBL NIPSNAP1 NISCH NKAPD1 NKIRAS1 NKTR NKX3-2 NLGN2 NLK NLN NLRC5 NLRP1 NLRP2
NLRX1 NMT2 NNT NOCT NOD1 NOL11 NOL8 NOM1 NOMO2 NONO NOP56 NOP9 NOTCH1 NOTCH3 NPAS2 NPAT NPC2 NPEPL1 NPEPPS NPLOC4 NPM3 NPNT NPTN NR1D2 NR1H2
NR2C2 NR2F1 NR2F2 NR2F6 NR3C1 NR4A1 NR4A3 NR5A2 NRARP NRBF2 NRBP1 NRBP2 NREP NRG3 NRGN NRIP1 NRM NRP1 NRP2 NRSN2 NRTN NRXN1 NRXN3 NSD1 NSD2
NSD3 NSF NSFL1C NSMCE2 NSMCE3 NSUN3 NSUN4 NT5C2 NT5C3B NT5DC2 NT5DC3 NTN1 NUAK1 NUB1 NUBP1 NUCB1 NUCB2 NUCKS1 NUDT16 NUDT19 NUDT21 NUDT3 NUMA1 NUMB NUMBL
NUP160 NUP188 NUP205 NUP210 NUP43 NUP54 NUP58 NUP62CL NUP93 NUP98 NUPR1 NUSAP1 NUTF2 NXF1 NXT2 NYNRIN OAS3 OAZ2 OCLN OCRL ODF2 ODR4 OGA OGDH OGFR
OGFRL1 OGT OLA1 OLFM1 OLR1 ONECUT2 ONECUT3 OPA1 OPA3 OPLAH OPTN ORC1 ORC2 ORC3 ORC5 ORC6 ORMDL1 ORMDL2 OS9 OSBP2 OSBPL1A OSBPL2 OSBPL3 OSBPL8 OSBPL9
OSER1 OSGEPL1 OSMR OST4 OTUB1 OTUD1 OTUD7B OTULIN OTULINL OTX1 OVOL1 OXSR1 P2RX4 P2RX5 P3H3 P3H4 PA2G4 PAAF1 PABIR1 PABIR2 PABPC3 PABPN1 PACC1 PACS1 PACS2
PACSIN2 PACSIN3 PAFAH1B1 PAFAH1B3 PAFAH2 PAIP2B PAK1 PAK2 PALLD PALM3 PALS1 PAM PAN2 PAN3 PANK2 PANK4 PANX2 PAPOLG PAPSS2 PAQR3 PAQR4 PAQR7 PARD6B PARM1 PARP12
PARP14 PARP6 PARP8 PARP9 PARS2 PARVB PAWR PAXBP1 PBX1 PBX2 PC PCBP2 PCBP3 PCDH1 PCDH18 PCDH7 PCDH9 PCDHA4 PCDHB2 PCDHGA10 PCDHGC3 PCGF1 PCGF2 PCGF3 PCGF5
PCIF1 PCM1 PCNP PCNX1 PCNX2 PCNX3 PCNX4 PCSK7 PCYOX1 PCYT1A PCYT2 PDAP1 PDCD11 PDCD4 PDCD6IP PDCD7 PDE2A PDE3A PDE3B PDE4A PDE4B PDE5A PDE7A PDGFRA PDHB
PDIA4 PDIA6 PDIK1L PDK2 PDK4 PDPR PDS5B PDXDC1 PDXK PDZD8 PEA15 PEDS1 PEG3 PELI1 PELO PER2 PERP PET100 PEX1 PEX10 PEX13 PEX19 PEX26 PEX5 PFAS
PFKFB2 PFKFB3 PFKFB4 PFKM PGAP1 PGAP2 PGAP3 PGAP4 PGBD4 PGD PGK1 PGLS PGM1 PGM2L1 PGP PGPEP1 PGRMC2 PHACTR4 PHB1 PHB2 PHC2 PHF10 PHF12 PHF14 PHF2
PHF20L1 PHF21A PHF23 PHF3 PHF6 PHF8 PHGDH PHIP PHKA2 PHLDB1 PHLDB2 PHLPP2 PHRF1 PHTF2 PHYKPL PI4K2A PI4KA PI4KB PIAS2 PIAS3 PIAS4 PICK1 PIEZO1 PIEZO2 PIGA
PIGK PIGM PIGN PIGO PIGP PIGS PIGW PIK3AP1 PIK3C2B PIK3C3 PIK3CA PIK3CB PIK3IP1 PIK3R1 PIK3R4 PIKFYVE PIM3 PIN1 PINK1 PIP4K2A PIP4K2B PIP4K2C PIP5K1A PIP5K1C PITPNM1
PITPNM2 PITPNM3 PITRM1 PJA2 PKD1 PKDCC PKM PKMYT1 PKN1 PKN2 PKP3 PKP4 PLA1A PLA2G12A PLA2G15 PLA2G4A PLA2G6 PLAGL1 PLAGL2 PLAU PLAUR PLBD2 PLCB1 PLCB3 PLCD3
PLCG1 PLCH1 PLCXD1 PLD2 PLD3 PLD6 PLEC PLEKHA1 PLEKHA2 PLEKHA3 PLEKHA6 PLEKHA8 PLEKHG2 PLEKHG3 PLEKHG5 PLEKHG6 PLEKHH1 PLEKHH3 PLEKHM1 PLEKHM3 PLEKHO1 PLIN3 PLOD1 PLOD2 PLOD3
PLPP5 PLS1 PLS3 PLXDC1 PLXNA1 PLXNA3 PLXNB1 PLXNB2 PMEPA1 PMF1 PMPCB PNISR PNN PNP POC1B-GALNT4 PODXL POFUT1 POFUT3 POGK POGLUT3 POLA2 POLD1 POLE2 POLE3 POLG
POLG2 POLH POLQ POLR1A POLR1E POLR2C POLR3A POLR3D POLR3G POLR3K POM121 POM121C POMGNT1 POMGNT2 POMK POMT1 PON2 POP7 POSTN POU3F2 PPAN-P2RY11 PPARD PPARGC1B PPAT PPFIA3
PPFIBP1 PPHLN1 PPIF PPIP5K1 PPM1A PPM1D PPM1F PPM1G PPM1H PPM1K PPP1CB PPP1R10 PPP1R11 PPP1R12B PPP1R12C PPP1R13L PPP1R15A PPP1R15B PPP1R18 PPP1R2 PPP1R21 PPP1R37 PPP1R7 PPP1R9B PPP2R1A
PPP2R2A PPP2R2C PPP2R5C PPP2R5D PPP2R5E PPP4C PPP4R1 PPP6C PPP6R1 PPP6R2 PPRC1 PPT2 PPTC7 PPWD1 PRAF2 PRAG1 PRDM2 PRDX1 PRDX5 PRDX6 PRELID3B PREP PREPL PRG4 PRICKLE2
PRIM2 PRKAA1 PRKAB2 PRKACA PRKACB PRKAG1 PRKAR2A PRKAR2B PRKCE PRKCI PRKCSH PRKCZ PRKD3 PRLR PRMT1 PRMT2IP PRMT6 PRMT9 PRNP PROCR PROM2 PROSER1 PRP4K PRPF19 PRPF31
PRPF38A PRPF39 PRPF40A PRPSAP1 PRPSAP2 PRR12 PRR14L PRR36 PRR5-ARHGAP8 PRRC2A PRRC2C PRRG1 PRRG4 PRRT2 PRSS8 PRUNE1 PRXL2C PSAP PSD3 PSD4 PSEN1 PSEN2 PSENEN PSIP1 PSKH1
PSMA7 PSMB5 PSMB7 PSMC2 PSMC3 PSMC3IP PSMD1 PSMD11 PSMD12 PSMD14 PSMD2 PSMD3 PSMD6 PSMD7 PSMD8 PSME3 PSME3IP1 PSMG2 PSRC1 PTAR1 PTBP1 PTBP2 PTCD3 PTCH1 PTDSS1
PTEN PTGES2 PTGES3 PTGFRN PTGR2 PTGS2 PTHLH PTK2 PTK2B PTP4A2 PTPN1 PTPN21 PTPN23 PTPN3 PTPN4 PTPN9 PTPRA PTPRF PTPRJ PTPRK PTPRM PTPRU PTTG1 PUM2 PURB
PWWP2A PXDN PXK PXMP4 PYGB PYGL PYGO1 PYGO2 PYURF QKI QSOX1 QSOX2 R3HDM1 R3HDM2 RAB10 RAB11FIP1 RAB11FIP2 RAB11FIP4 RAB12 RAB14 RAB18 RAB1B RAB22A RAB29 RAB30
RAB36 RAB3B RAB3GAP1 RAB3IP RAB40B RAB4A RAB5B RAB5IF RAB6A RAB8A RAB8B RABEP1 RABGAP1L RABGEF1 RABL3 RAC1 RACGAP1 RAD18 RAD21 RAD23A RAD50 RAD51C RAD54B RAD54L2 RAE1
RAF1 RAI1 RALBP1 RALGAPA1 RALGAPB RALGDS RALGPS1 RALGPS2 RALY RAMAC RAMP1 RAN RANBP10 RANBP2 RANBP3 RANGAP1 RAP1B RAP1GDS1 RAPGEF6 RARA RASAL2 RASD1 RASGRP2 RASSF2 RASSF3
RASSF5 RASSF8 RAVER1 RB1CC1 RBAK RBBP4 RBBP6 RBBP7 RBFOX2 RBL1 RBM10 RBM12 RBM14 RBM15 RBM15B RBM17 RBM19 RBM22 RBM23 RBM24 RBM25 RBM27 RBM28 RBM3 RBM33
RBM38 RBM4 RBM47 RBPJ RC3H1 RC3H2 RCAN3 RCBTB1 RCHY1 RCN2 RDH11 RDX RECK RECQL4 RECQL5 REEP5 REL RELA REPS1 RESF1 RET RETREG2 RETREG3 REV1 RFC5
RFFL RFTN1 RFWD3 RFX5 RGL2 RGMA RGMB RGS3 RGS8 RHBDF2 RHNO1 RHOA RHOBTB1 RHOBTB2 RHOC RHOG RHOT1 RHOT2 RHOV RIF1 RILPL2 RIMKLA RIMS2 RINT1 RIOX1
RIPK2 RLF RLIG1 RMDN1 RMDN3 RMND5A RMP64 RNASEH2A RND1 RNF10 RNF11 RNF114 RNF123 RNF125 RNF126 RNF13 RNF130 RNF138 RNF14 RNF144B RNF146 RNF149 RNF167 RNF168 RNF19A
RNF19B RNF20 RNF214 RNF216 RNF217 RNF220 RNF24 RNF25 RNF26 RNF31 RNF4 RNF41 RNF44 RNF5 RNF8 RNFT1 RNPEP RNPEPL1 RO60 ROBO1 ROCK1 ROGDI RPA3 RPAP1 RPAP2
RPAP3 RPIA RPL11 RPL13 RPL22L1 RPL31 RPL4 RPL5 RPP14 RPRD1A RPRD2 RPS14 RPS15A RPS19 RPS19BP1 RPS21 RPS24 RPS5 RPS6KA4 RPS6KA5 RPTOR RPUSD1 RPUSD3 RRAGC RRAGD
RRBP1 RREB1 RRM2 RRN3 RRP12 RRP15 RRP1B RRP36 RSBN1 RSF1 RSKR RSRP1 RTCA RTF1 RTKN RTL10 RTL8B RTL8C RTN3 RTN4IP1 RTN4RL1 RTN4RL2 RTRAF RUBCN RUFY2
RUFY3 RUNX2 RUSC1 RUSC2 RUSF1 RUVBL1 RWDD4 RXRB RYBP S100A10 S100A14 S100A16 S100PBP S1PR3 SACK1B SACK1D SACK1H SACM1L SACS SAE1 SALL1 SALL2 SALL3 SALL4 SAMD12
SAMD4B SAMD8 SAP130 SAP18 SAP30 SAP30BP SAR1A SAR1B SARAF SARS1 SART1 SART3 SATB1 SATB2 SAV1 SBDS SBNO1 SBNO2 SC5D SCAF1 SCAF11 SCAF4 SCAF8 SCAI SCAMP1
SCAMP2 SCAMP4 SCAP SCAPER SCARA3 SCARB2 SCG2 SCMH1 SCML1 SCML2 SCN2A SCN8A SCNM1 SCNN1A SCO1 SCRIB SCRN1 SCYL1 SCYL2 SCYL3 SDAD1 SDC3 SDC4 SDCBP SDE2
SDHAF2 SEC13 SEC14L1 SEC16A SEC23B SEC24A SEC24B SEC24D SEC31A SEC61A2 SEC63 SECISBP2L SEH1L SEL1L SELENBP1 SELENOK SELENON SELENOT SEMA3C SEMA4B SEMA4F SEMA4G SEMA6A SEMA6B SEMA6C
SEMA7A SENP1 SENP2 SENP5 SEPHS1 SEPTIN2 SEPTIN3 SEPTIN8 SERAC1 SERINC1 SERINC5 SERP1 SERPINE1 SERPING1 SERPINH1 SERTAD1 SERTAD4 SESN1 SESN3 SESTD1 SETBP1 SETD1A SETD1B SETD2 SETX
SEZ6L2 SF1 SF3A1 SF3A2 SF3A3 SF3B2 SF3B3 SF3B4 SF3B5 SFT2D3 SFXN1 SGK3 SGMS1 SGMS2 SGO1 SGO2 SGPP1 SGPP2 SGSM2 SGSM3 SGTA SH2B3 SH2D3C SH3BGRL SH3BGRL2
SH3BGRL3 SH3BP2 SH3BP4 SH3GLB1 SH3GLB2 SH3KBP1 SH3PXD2A SH3PXD2B SH3RF1 SH3RF2 SH3TC1 SHANK1 SHANK2 SHANK3 SHB SHC1 SHISA5 SHLD3 SHMT2 SHOC2 SHROOM3 SHTN1 SIAH1 SIK2 SIK3
SIKE1 SIM2 SIMC1 SIN3A SINHCAF SIPA1L1 SIPA1L2 SIPA1L3 SIRPA SIRT1 SIRT2 SIRT5 SIX2 SIX4 SIX5 SKA1 SKA3 SKIC2 SKIDA1 SKIL SKP1 SLAIN1 SLBP SLC10A3 SLC11A2
SLC12A2 SLC12A4 SLC16A1 SLC16A10 SLC16A13 SLC16A14 SLC16A6 SLC16A7 SLC16A9 SLC17A5 SLC19A1 SLC20A1 SLC20A2 SLC22A23 SLC23A2 SLC24A2 SLC25A1 SLC25A11 SLC25A22 SLC25A23 SLC25A25 SLC25A3 SLC25A32 SLC25A33 SLC25A36
SLC25A37 SLC25A39 SLC25A40 SLC25A42 SLC25A43 SLC25A44 SLC25A46 SLC25A5 SLC26A2 SLC27A3 SLC27A4 SLC29A4 SLC2A1 SLC2A3 SLC30A1 SLC30A4 SLC31A1 SLC33A1 SLC35A2 SLC35A4 SLC35C1 SLC35E1 SLC35E2B SLC35E3 SLC35F3
SLC35F6 SLC35H1 SLC36A4 SLC38A1 SLC38A5 SLC38A7 SLC39A10 SLC39A13 SLC39A14 SLC39A6 SLC39A9 SLC3A2 SLC41A1 SLC41A2 SLC43A2 SLC43A3 SLC44A1 SLC44A2 SLC45A1 SLC45A4 SLC46A1 SLC4A1AP SLC4A2 SLC4A3 SLC50A1
SLC52A3 SLC5A3 SLC5A6 SLC60A1 SLC61A1 SLC66A1 SLC68A1 SLC6A11 SLC6A17 SLC6A3 SLC6A4 SLC6A6 SLC6A8 SLC71A1 SLC71A2 SLC7A1 SLC7A11 SLC7A2 SLC7A4 SLC7A6 SLC9A1 SLC9A6 SLC9A7 SLCO2A1 SLCO4A1
SLCO5A1 SLF1 SLF2 SLFN5 SLK SLTM SLX1B SLX4 SMAD2 SMAD4 SMAD5 SMAD6 SMAGP SMAP1 SMAP2 SMARCA2 SMARCA4 SMARCA5 SMARCAD1 SMARCB1 SMARCD2 SMARCE1 SMC3 SMC4 SMCO4
SMG6 SMG7 SMIM10L1 SMIM13 SMIM8 SMNDC1 SMOC1 SMURF1 SNAI1 SNAI2 SNAP47 SNAPC1 SNAPC4 SND1 SNIP1 SNN SNRNP200 SNRNP48 SNRNP70 SNRPC SNRPD1 SNRPD2 SNTB2 SNU13 SNW1
SNX1 SNX11 SNX12 SNX13 SNX14 SNX18 SNX19 SNX2 SNX25 SNX30 SNX4 SOCS3 SOCS5 SOCS6 SORBS1 SORL1 SORT1 SOS1 SOS2 SOWAHC SOX11 SOX12 SOX13 SOX5 SOX6
SP2 SP3 SP4 SPAG5 SPAG7 SPAG9 SPATA13 SPATA2 SPATA20 SPATA7 SPATS2L SPCS3 SPECC1 SPEG SPG11 SPG21 SPHK2 SPIDR SPIN1 SPINDOC SPINT1 SPIRE1 SPON2 SPOPL SPPL3
SPRED2 SPRY4 SPRYD3 SPRYD7 SPTAN1 SPTBN1 SPTBN2 SPTBN4 SPTLC1 SPTLC2 SPTSSA SPTSSB SQLE SRC SRCAP SRD5A1 SREBF1 SREBF2 SREK1 SREK1IP1 SRGAP2 SRGN SRM SRP72 SRPK1
SRPRA SRPRB SRRD SRRT SRSF1 SRSF10 SRSF11 SRSF2 SRSF7 SRSF9 SS18 SSBP2 SSH2 SSR2 SSU72 ST14 ST3GAL1 ST3GAL6 ST6GAL1 ST7 STAM STAM2 STARD10 STARD3 STARD3NL
STARD4 STARD7 STARD9 STAT3 STAT5A STAT5B STAT6 STAU1 STBD1 STC2 STEAP3 STIM1 STIMATE STIP1 STK16 STK25 STK35 STK38 STK40 STOML2 STON2 STOX2 STRBP STRIP2 STRN4
STS STT3A STX17 STX1A STX3 STX7 STXBP1 STXBP4 STYX STYXL1 SUCLG1 SUCO SUDS3 SUFU SUGP2 SUGT1 SUMF2 SUMO2 SUOX SUPT16H SUPT20H SUPT4H1 SUPT5H SUPT6H SUPT7L
SURF1 SUSD2 SUSD6 SUV39H2 SVIL SWAP70 SWSAP1 SYF2 SYMPK SYNCRIP SYNE1 SYNE2 SYNGR2 SYNJ1 SYNJ2BP SYNPO SYPL1 SYT3 SYT4 SYT7 SZT2 TAB3 TACC1 TACC2 TACC3
TADA1 TAF1 TAF10 TAF11 TAF1B TAF2 TAF3 TAF4 TAF4B TAF5L TAF6 TAF6L TAF8 TAF9B TANC1 TANC2 TANGO6 TANK TAOK1 TAOK2 TARS1 TARS2 TASOR TAX1BP1 TBC1D1
TBC1D13 TBC1D14 TBC1D16 TBC1D17 TBC1D20 TBC1D23 TBC1D24 TBC1D2B TBC1D4 TBC1D9 TBCCD1 TBCD TBCK TBKBP1 TBL1XR1 TBL3 TBPL1 TBR1 TCAF1 TCAIM TCEAL8 TCF12 TCF20 TCF25 TCF3
TCF4 TCF7 TCF7L2 TCIRG1 TCTA TCTN3 TDP1 TDRD7 TEAD1 TEAD2 TEAD3 TEAD4 TECPR1 TENT2 TENT4A TENT4B TENT5C TEP1 TEPSIN TERF2IP TES TESK1 TET1 TET2 TEX10
TEX2 TFAP2A TFB1M TFCP2 TFDP1 TFDP2 TFE3 TFG TFIP11 TFPI TFRC TGDS TGFBR1 TGFBR2 TGFBR3 TGFBRAP1 TGIF2 TGOLN2 THADA THAP11 THAP12 THAP2 THAP4 THBD THBS3
THEM6 THG1L THOC2 THOC5 THRA THRAP3 THUMPD1 TIAL1 TIAM1 TICAM1 TICRR TIGD6 TIMCC TIMELESS TIMM10B TIMM17A TIMM22 TIMP3 TINAGL1 TIPARP TIPE1 TIRAP TJAP1 TK1 TLCD1
TLCD3A TLCD3B TLCD4 TLE2 TLE3 TLE4 TLE5 TLK1 TLK2 TLL1 TLN1 TLN2 TLNRD1 TLR4 TM7SF2 TM9SF1 TM9SF2 TM9SF3 TM9SF4 TMBIM1 TMC4 TMC6 TMCC1 TMCO6 TMED10
TMED4 TMED5 TMED7 TMED7-TICAM2 TMED8 TMEM101 TMEM106A TMEM106B TMEM11 TMEM120A TMEM120B TMEM121B TMEM127 TMEM129 TMEM131L TMEM132A TMEM151A TMEM161B TMEM164 TMEM168 TMEM170B TMEM181 TMEM184A TMEM184B TMEM192
TMEM198 TMEM203 TMEM205 TMEM208 TMEM209 TMEM214 TMEM234 TMEM245 TMEM248 TMEM25 TMEM250 TMEM254 TMEM259 TMEM267 TMEM268 TMEM33 TMEM35B TMEM38A TMEM39A TMEM41B TMEM51 TMEM59 TMEM60 TMEM63A TMEM63B
TMEM87A TMEM97 TMPO TMPPE TMSB10 TMTC1 TMTC2 TMTC3 TMTC4 TMX1 TMX2 TMX3 TNC TNFAIP3 TNFRSF10A TNFRSF10B TNFRSF11A TNFRSF11B TNFRSF12A TNFRSF21 TNFSF10 TNIP1 TNK1 TNK2 TNKS2
TNPO2 TNRC18 TNRC6B TNRC6C TNS1 TNS3 TOB2 TOGARAM1 TOLLIP TOM1L1 TOMM20 TOMM22 TOMM70 TONSL TOP2A TOPBP1 TOPORS TOR1AIP1 TOR1AIP2 TOR1B TOR4A TOX2 TP53BP1 TP53I3 TP53INP1
TPBG TPCN1 TPD52L2 TPM3 TPM4 TPP1 TPPP TPR TPRA1 TPRG1L TPX2 TRA2B TRABD TRAF4 TRAF7 TRAFD1 TRAK1 TRAK2 TRAM1 TRAM1L1 TRAM2 TRAP1 TRAPPC10 TRAPPC12 TRAPPC14
TRERF1 TRIM11 TRIM16 TRIM2 TRIM21 TRIM23 TRIM24 TRIM25 TRIM26 TRIM27 TRIM28 TRIM32 TRIM33 TRIM36 TRIM41 TRIM56 TRIM68 TRIM71 TRIO TRIOBP TRIP10 TRIP11 TRIP12 TRMO TRMT10A
TRMT10C TRMT112 TRMU TRPC4AP TRPM7 TRPS1 TRUB1 TRUB2 TSC1 TSC22D1 TSEN2 TSG101 TSKU TSLIG2 TSNAX TSPAN14 TSPAN17 TSPAN5 TSPYL1 TSPYL2 TSPYL4 TSPYL5 TST TSTD1 TTC28
TTC3 TTC33 TTC7B TTC9C TTF2 TTI1 TTLL12 TTLL4 TTLL5 TTPAL TTYH2 TTYH3 TUB TUBA1A TUBA4A TUBB TUBB4A TUBG1 TUBGCP2 TUBGCP4 TUBGCP6 TUFM TUFT1 TULP4 TUT4
TWNK TXLNG TXNDC9 TXNRD1 TYK2 U2AF1 U2AF1L4 U2AF2 UAP1L1 UBA1 UBA6 UBAC2 UBAP1 UBAP2 UBAP2L UBE2A UBE2D3 UBE2E1 UBE2F UBE2G1 UBE2G2 UBE2H UBE2J1 UBE2L3 UBE2M
UBE2Q1 UBE2R2 UBE2V2 UBE3A UBE3B UBE4A UBFD1 UBLCP1 UBN1 UBOX5 UBP1 UBQLN2 UBQLN4 UBR1 UBR2 UBR3 UBR5 UBR7 UBTF UBXN4 UBXN7 UBXN8 UCHL5 UCK2 UCKL1
UFD1 UFL1 UGCG UGGT1 UGT8 UHMK1 UHRF1 UHRF2 UNC119 UNC119B UNC13A UNC13B UNC13C UNC45A UNC5B UPF1 UPF2 UQCC2 UQCR10 UQCR11 UQCRC1 UQCRC2 URB1 URB2 URGCP-MRPS24
URM1 USB1 USF2 USF3 USO1 USP1 USP11 USP13 USP14 USP15 USP19 USP2 USP21 USP22 USP25 USP28 USP3 USP31 USP33 USP34 USP37 USP38 USP4 USP42 USP46
USP54 USP6NL USP7 USP8 USP9X UTP11 UTP18 UTP20 UTP23 UTP25 UTP6 UTRN UVRAG UVSSA VAC14 VAMP1 VAMP2 VAMP3 VANGL2 VAPA VARS1 VARS2 VASH2 VASP VAT1
VAV2 VCAN VCP VDAC2 VEPH1 VIPAS39 VIRMA VKORC1L1 VMA12 VMP1 VPS11 VPS13A VPS13C VPS13D VPS18 VPS26A VPS28 VPS29 VPS33A VPS35 VPS36 VPS37A VPS37B VPS4A VPS4B
VPS53 VPS54 VPS72 VPS8 VTA1 VWA1 VWA8 WAC WAPL WARS1 WASF1 WASF2 WASHC4 WASHC5 WASL WBP1 WBP11 WBP2 WDCP WDFY1 WDFY2 WDFY3 WDR19 WDR24 WDR26
WDR31 WDR33 WDR43 WDR44 WDR47 WDR48 WDR5 WDR53 WDR55 WDR62 WDR7 WDR73 WDR75 WDR76 WDR81 WDR89 WDTC1 WEE1 WFS1 WHAMM WIPF1 WIPF2 WIPI1 WIZ WNK2
WNT9A WRAP53 WSB1 WWC1 WWC3 WWP1 WWP2 XAB2 XBP1 XIAP XK XPNPEP1 XPNPEP3 XPO1 XPO4 XPO5 XPO6 XPOT XPR1 XRCC5 XRCC6 XRN1 XRRA1 YAF2 YAP1
YEATS2 YIF1B YIPF2 YIPF5 YLPM1 YME1L1 YPEL2 YPEL5 YTHDC2 YTHDF1 YTHDF2 YTHDF3 YWHAB YWHAZ YY1 ZBED4 ZBED6 ZBED8L ZBTB10 ZBTB14 ZBTB16 ZBTB18 ZBTB2 ZBTB20 ZBTB21
ZBTB24 ZBTB26 ZBTB33 ZBTB34 ZBTB35 ZBTB4 ZBTB41 ZBTB42 ZBTB43 ZBTB44 ZBTB5 ZBTB6 ZBTB7A ZBTB7B ZC3H12A ZC3H12C ZC3H13 ZC3H14 ZC3H15 ZC3H4 ZC3H7B ZC3H8 ZCCHC14 ZCCHC17 ZCCHC2
ZCCHC24 ZCCHC9 ZDHHC16 ZDHHC17 ZDHHC18 ZDHHC21 ZDHHC23 ZDHHC3 ZDHHC5 ZDHHC6 ZDHHC9 ZEB2 ZER1 ZFAND5 ZFAT ZFC3H1 ZFHX2 ZFHX3 ZFHX4 ZFP1 ZFP3 ZFP36L2 ZFP64 ZFPM1 ZFR
ZFX ZFYVE21 ZFYVE28 ZFYVE9 ZGRF1 ZHX1 ZHX2 ZHX3 ZIC2 ZIC5 ZKSCAN1 ZKSCAN5 ZKSCAN8 ZMAT2 ZMIZ1 ZMIZ2 ZMPSTE24 ZMYM1 ZMYM2 ZMYM3 ZMYM4 ZMYM5 ZMYND11 ZMYND8 ZNF100
ZNF106 ZNF107 ZNF121 ZNF134 ZNF143 ZNF146 ZNF148 ZNF16 ZNF160 ZNF2 ZNF200 ZNF202 ZNF205 ZNF207 ZNF225 ZNF236 ZNF24 ZNF25 ZNF257 ZNF260 ZNF263 ZNF264 ZNF267 ZNF268 ZNF274
ZNF280B ZNF281 ZNF282 ZNF284 ZNF296 ZNF316 ZNF317 ZNF324 ZNF331 ZNF341 ZNF35 ZNF354B ZNF358 ZNF362 ZNF382 ZNF384 ZNF385A ZNF407 ZNF410 ZNF414 ZNF416 ZNF419 ZNF420 ZNF43 ZNF431
ZNF436 ZNF45 ZNF462 ZNF468 ZNF469 ZNF480 ZNF484 ZNF507 ZNF512 ZNF512B ZNF516 ZNF518B ZNF530 ZNF543 ZNF546 ZNF548 ZNF557 ZNF558 ZNF564 ZNF579 ZNF585A ZNF585B ZNF587 ZNF592 ZNF598
ZNF609 ZNF618 ZNF622 ZNF623 ZNF625 ZNF638 ZNF652 ZNF654 ZNF655 ZNF670 ZNF687 ZNF691 ZNF700 ZNF704 ZNF708 ZNF710 ZNF711 ZNF721 ZNF724 ZNF737 ZNF740 ZNF763 ZNF765 ZNF768 ZNF770
ZNF776 ZNF787 ZNF792 ZNF805 ZNF827 ZNF865 ZNF880 ZNF891 ZNFX1 ZNHIT6 ZNRF1 ZNRF2 ZNRF3 ZPR1 ZRANB2 ZSCAN20 ZSCAN22 ZSCAN25 ZSCAN32 ZSWIM1 ZSWIM3 ZSWIM4 ZSWIM6 ZSWIM8 ZYG11B
ZYX ZZZ3

Targets supported by HITS-CLIP, PAR-CLIP, TRAP, qCLASH (1):
MYC

Targets supported by HITS-CLIP, PAR-CLIP, qCLASH (642):
ABCC3, ABCF1, ABL1, ABT1, ACER2, ACP1, ACTN4, ACTR2, ACTR6, ACVR1B, ADCY3, ADNP, AGFG1, AGO3, AGPAT5, AGPS, AHNAK2, AJUBA, AKIRIN1, ALG3, ALG8, ALOX5AP, AMIGO2, AMOTL2, ANAPC1,
ANKRD17, ANKRD52, ANLN, AP1M1, AP2S1, AP3S2, APEH, ARFGEF1, ARFGEF2, ARHGAP23, ARHGAP28, ARHGEF40, ARHGEF7, ARID2, ARIH1, ARL5B, ARL8A, ARPP19, ARRDC3, ARRDC4, ASF1B, ASTN2, ATAD5, ATF6B, ATG2B,
ATG9A, ATL3, ATM, ATP1A1, ATP6V0E1, ATP6V1B2, ATP6V1F, ATPAF1, ATR, ATRX, ATXN2L, AXL, B4GALT5, BAG6, BICC1, BIRC6, BLTP2, BMP5, BRAF, BRD10, BRWD3, BSDC1, BTF3, BUB1, BZW1,
C2CD3, C6orf120, CAV1, CCDC71L, CCDC80, CCNA2, CCND1, CCNF, CCNG1, CCNJ, CCT2, CCT3, CDC25A, CDC27, CDC50A, CDK12, CDK13, CDK16, CDK6, CEBPD, CELSR2, CEP135, CHD1, CHD4, CHIC1,
CIC, CKAP2L, CLDN1, CLSTN1, CLSTN3, CLTC, CMAS, CMTM6, CNTLN, COG4, COIL, COL4A1, COPB1, COPE, COPG1, COPS2, COPS3, CPPED1, CPSF1, CPSF4, CREBBP, CRKL, CRNKL1, CRTC2, CSNK1A1,
CSNK1D, CSTB, CTSA, CYP2R1, DAPK1, DBF4, DCAF10, DCAF6, DCBLD2, DCP2, DDA1, DDX17, DDX19A, DDX3Y, DDX5, DELE1, DHCR24, DIP2B, DLAT, DNPEP, DOCK1, DOCK10, DOCK4, DOCK5, DOLK,
DPF2, DPH3, DST, DUSP1, DVL3, E2F3, E2F4, EDC4, EEA1, EEF1AKMT4, EEF2, EFR3A, EGR1, EHMT1, EIF1AX, EIF3A, EIF4B, EIF4EBP2, ELL2, ELP2, EMC4, EMD, EML4, ENSG00000250644, ENTPD7,
EP300, EPAS1, ERGIC3, ERH, FAM120A, FAM171B, FAM193B, FAM32A, FAM91A1, FANCL, FASN, FBRSL1, FCHSD2, FGD4, FH, FHIP2A, FKBP9, FLNA, FLNC, FLVCR1, FMC1-LUC7L2, FMR1, FN1, FNIP1, FOSL1,
FOSL2, FOXK1, FOXRED2, FSTL1, FTL, FUBP1, FUCA1, GALNT10, GAN, GAPDH, GARS1, GCN1, GDE1, GFPT1, GINS2, GIT2, GLO1, GMFB, GNAI2, GNAS, GOT1, GPI, GPR137B, GSK3A, GSK3B,
GTF2A1, GTPBP10, H1-10, H2AZ2, HCFC1, HDAC1, HEATR3, HIC1, HIF1A, HIF1AN, HM13, HMGA2, HMGXB3, HOXA1, HSPA8, HSPH1, ICE1, ID1, IGF2BP2, IGF2R, IMMT, INPPL1, INSR, INTS2, INTS6,
IPO7, IPO8, IQGAP1, IREB2, IRS1, IRS2, ITGB4, ITGB5, ITGB8, ITM2B, ITPR3, JUNB, JUND, KAT2A, KAT5, KAT6A, KCMF1, KCTD10, KDELR1, KDM2A, KDM5C, KDM6A, KHSRP, KIAA0930, KIF3C,
KIFBP, KIRREL1, KLF10, KLF11, KMT2A, KMT2B, KMT2C, KMT2D, KPNA3, KPNA5, KRT7, LIMD2, LNPEP, LOC112694756, LOC128125822, LPGAT1, LRBA, LRCH4, LRP11, LRP12, LRP8, LSM11, LSM4, MAN2A1, MAP1S

microRNA: hsa-let-7i-5p
